Hemophilia A
Homo sapiens, DisGeNET, all sources

UMLS: C0019069
Class: Disease or Syndrome

Score 0.3 or more (2):
- F8 (coagulation factor VIII)
- F9 (coagulation factor IX)

Score 0.1 to 0.3 (7):
- COX8A (cytochrome c oxidase subunit 8A)
- F2 (coagulation factor II, thrombin)
- F10 (coagulation factor X)
- ST14 (ST14 transmembrane serine protease matriptase)
- TFPI (tissue factor pathway inhibitor)
- VWF (von Willebrand factor)
- AK3 (adenylate kinase 3)

Score below 0.1, mostly text-mined (134):
F3, F5, PROC, CCR5, IL10, AAVS1, HLA-DRB1, TNF, ABO, CCND1, MS4A1, CPB2, G6PD, GP1BA, LMAN1, VIPR1, PROCR, KRT20, RBM45, ABR, ALB, AMBP, DMD, F7, GH1,
HAL, IFNA2, IL2, IL2RA, IL4, ISG20, MTHFR, PF4, MAPK9, PRNP, PROS1, SELP, STATH, TGFB1, ADAMTS5, WDHD1, FOXP3, IFNL3, AGRP, APC, APOH, BPI, BRCA1, BTK, C4BPA,
C6, CA6, CALR, CD28, CD68, CLTC, CSF1R, CSF2, CTLA4, DPP4, F11, FCGR2A, FCGR2B, FUT1, UTS2R, GPT, GUSB, HFE, HLA-A, HLA-B, HLA-DRA, HMOX1, HNF4A, ICAM1, IFNG,
IL1B, IL6, CXCL8, KIT, KRT7, LRP1, LTF, MBL2, MRC1, NFYA, NHS, TNFRSF11B, SERPINE1, SERPINA5, SERPINE2, PSMA7, REST, CCL3L1, SELPLG, SLC4A1, SPRR2A, TAL1, TRB, TRBV20OR9-2, PRDX2,
THBD, TPT1, VEGFA, LAP, SLC14A2, IKBKG, TNFRSF11A, HAP1, ARTN, FCGR2C, CD163, ABCB6, DKK1, NT5C2, TRBV16, TRBV7-9, TRBC1, ICOS, SOST, SERPINA10, SCLY, IMPACT, HPSE2, UPF3B, FUNDC2,
CARD14, MCFD2, IL33, ASPG, CA13, ARLN, C20orf181, MIR1246, MIR4521
